# Ras palmitoyltransferase activity

Organism: Gallus gallus
Source: Gene Ontology annotations
Aspect: molecular function
Evidence codes: IEA electronic annotation

Catalysis of the reaction: palmitoyl-CoA + protein-cysteine = S-palmitoyl protein + CoA, specific for Ras proteins.

Genes annotated directly (1):
- ZDHHC9 (zinc finger DHHC-type containing 9): enables, IEA

Identifier: GO:0043849
Synonyms: Ras protein acyltransferase activity
Parent terms: is a protein-cysteine S-palmitoyltransferase activity
